Organism: Homo sapiens
Source: KEA3, PhosphoSitePlus 2021 library
Content: substrates from PhosphoSitePlus

Substrates (2):
- PRH2 (proline rich protein HaeIII subfamily 2)
- PSMD2 (proteasome 26S subunit ubiquitin receptor, non-ATPase 2)

Kinase: MAP4K2 (mitogen-activated protein kinase kinase kinase kinase 2)
